GO term: protection from natural killer cell mediated cytotoxicity
Species: Macaca mulatta
Database: Gene Ontology annotations
Description: The process of protecting a cell from natural killer cell mediated cytotoxicity.
Identifier: GO:0042270
Synonyms: protection from natural killer cell mediated cell death; protection from natural killer cell mediated cell killing; protection from NK cell mediated cell death; protection from NK cell mediated cell killing; protection from NK cell mediated cytotoxicity
Parent terms: is a negative regulation of natural killer cell mediated cytotoxicity
Aspect: biological process
Evidence codes: IEA electronic annotation

Genes annotated directly (2):
- MAMU-E (major histocompatibility complex, class I, E): involved in, IEA
- SERPINB9 (serpin family B member 9): involved in, IEA
